microRNA set: GO0016339 calcium dependent cell cell adhesion
Species: Mus musculus
Database: miEAA, miRWalk GO mature

microRNAs (11):
- mmu-miR-124-3p
- mmu-miR-30e-5p
- mmu-miR-136-5p
- mmu-miR-7b-5p
- mmu-miR-190a-5p
- mmu-miR-340-5p
- mmu-miR-17-5p
- mmu-miR-15a-5p
- mmu-miR-758-3p
- mmu-miR-26a-5p
- mmu-miR-125b-5p
